CTCF H1HESC HG19
Homo sapiens, ChEA3, ENCODE ChIP-seq library

Content: genes bound by the factor in one ENCODE ChIP-seq experiment

Putative targets (3518):
ZNF594, RSPH1, EPOR, NPL, MIR301B, RPP40, ZNF525, CEMIP2, CYP2R1, H4C9, PCDH7, SLC5A5, TRHDE, TMEM134, PRKCG, DCK, SH3GL3, CRYZ, ANKRD63, WNT4, GCFC2, SLC13A2, TPTE2P1, CAPN7, SEMA3G,
TMEM242, ITLN2, TBX21, SLC25A37, MAP7, TONSL, PPP5C, SCTR, MIR3911, MICAL1, PDS5B, TRAF4, GDPD1, SCAMP1, QSER1, PELO, UNC13B, AKAP12, MB, STEAP1B, MIR614, ZKSCAN8, NR2F1-AS1, MTFR2, UBFD1,
MIR3909, PPA2, BOLA3, ZFP14, ALG2, FLNB, ZNF205, DENR, MME, PNPLA4, CARS2, RND3, GTF2IRD2, ANKH, UBR7, DNAJC25, PPIL6, RNF146, TMBIM6, EEF1A1, PITX3, RADIL, LIN9, GUCY1B1, MMP14,
KRT17, CGB1, DPEP3, SELENOV, PTGS2, FBXO41, ADAP1, MTDH, ISG15, ANGPT4, UBAC2-AS1, KDELR1, XKR8, CRISPLD2, MTHFD2L, GCA, HAX1, TBC1D14, HDDC3, ADPRS, RPGR, ZNF425, GFER, PTPRO, RETREG2,
DNMT3A, PCDHB1, ECHDC2, CDKN2B-AS1, CENPV, RNF215, MTBP, HSF2BP, LRRC8C, COX7A2L, SSBP4, AGAP2-AS1, CFAP251, ACO2, WNT1, DDX11L10, CHST13, EP400, PI4KA, MIF, RAB34, FGFBP2, CCDC85A, OBP2A, ATXN7L2,
HNF1A-AS1, NXPH3, FBXO9, LPCAT3, FAM234A, FXR2, DOC2GP, KLHL12, HS3ST2, TTTY2, BTBD18, ERCC5, RDH13, ARHGEF18, KHDC1, TMEM200C, TPR, COA3, ADK, CLU, CALHM5, PSMD1, LAMA1, RSAD1, TBX1,
ZNF777, SLC30A5, UQCRFS1, ACY1, GEMIN4, TIMM8A, TRAPPC3, RPL7L1, MIR564, FAM89B, ANP32B, EML3, CADM1, RTN4R, EVC, NECAP2, SNHG20, AMN1, SCN2A, CARMIL1, NOC3L, PSD3, RAB2B, ERICH6, CEMIP,
VGLL2, RPL23A, PLRG1, OXCT1, GOT2, BACE1, DDOST, ADSS2, COG3, INKA2, CATSPER4, ZNF25, ADAM17, GADD45G, TMEM41A, PIR, SH3GL1, MIPEP, LINC00240, ROMO1, APOL2, NOCT, BRIX1, ZSCAN25, RAB18,
MOGS, CAGE1, TAF15, IL1RAP, RBM10, PRCP, UTP23, AP2A2, HAUS6, GYS1, TMEM44, NECAB1, GMFB, CPEB3, PCNX1, CHMP4C, USH1G, ADAM22, SEC24D, CYP1A2, IL6ST, ATL2, NR0B1, IGFBP4, BCL7C,
SMARCC2, FAM162B, SMARCC1, SEMA3E, TIPRL, TDG, ZBTB33, IMPDH2, SLFNL1, DYNLT2B, OLFML2A, SLC25A36, LRRC38, ELOVL2, ZEB1-AS1, SLC16A14, FAM32A, LRRC4C, MRPL17, CDK20, FRG1, PCDHB18P, RPL23AP82, ZC3H14, FAM184A,
FAM66B, TFE3, PBRM1, ALX4, SATB2, CENPS, PDE4DIP, PSMC3IP, ADD2, DYNLL1, POC1B-GALNT4, HTR3A, DCP1A, DUSP4, SLC12A5, NXPH2, COQ2, BRWD1, STK4, TRAM1L1, SMTNL2, RTN1, VSTM2A, CYS1, ZNF133,
PAQR6, FCSK, CC2D1B, RAB21, EIF5, TSSK6, RYR2, HSFX2, NDST4, MIR636, FTO, CAPRIN2, EP300, RNF135, RPS20, ZFYVE19, TACR1, PCDHGA3, HEATR5A, ROR2, OSGEPL1, ECE2, TMED9, DEK, RILPL1,
RAPGEF3, ARHGAP42, ARHGAP24, RNF7, TOPORS, CEP120, FAM66E, TNNT3, FBXO7, LXN, AADACL3, SLC25A38, NRP1, NPY2R, NECTIN2, DIAPH1, COPS7B, FXR1, DNAH6, SCGB2A2, LGR5, CENPB, NDUFA7, SLC26A10P, ESS2,
NDUFAF4, SIRT4, KCTD19, CSDE1, ZDHHC13, CTAGE7P, NR3C2, PTGER1, RWDD3, GLB1, CLEC3A, ABCA3, ROR1, H4C3, ZXDC, VCF1, CREB3, EXT2, DNM1, STARD9, CENPBD1P, ITM2A, RABGGTA, MED20, KDM1A,
TBC1D19, NELFB, PPP1CB, RBPJL, MUS81, TMEM132E, PSMD3, ZNF671, POLR2J2, IGFBP5, DOP1A, NSMCE4A, ATP6V1D, GRIK4, TMC4, ZNF398, FMO4, AARS2, KDM2A, PPARG, CA11, PFKFB2, ARL4A, FAM124A, MDM2,
DMAP1, RSL24D1, IER3IP1, ZNF180, MICU2, STIM2, RBM24, MAST1, ZNF280B, RWDD4, PCDHGB7, EML5, TIAM1, SRGAP3, COX8C, B3GAT2, TADA2B, GLRA2, ZNF767P, TTPAL, ZNF354A, ARHGAP22, PLA2G3, MRM1, NDC1,
REV1, STXBP3, SLC39A13, FAM225B, PIP5K1C, ESPL1, IFITM2, COL23A1, SECISBP2L, TNS1, SLC7A10, CCNJ, CALB2, PLEKHJ1, EPHB1, KCTD12, ZNF442, EIF2B4, MAPK1IP1L, OCLN, ESCO1, NPDC1, OVCA2, FHIP2A, PPIP5K1,
SERF2, LPAR1, ZNHIT6, SLC49A3, RGS7BP, KIF21A, SLC39A14, DTWD2, INPP5E, IRAK1, COL6A2, HSPA4L, DMRT1, PAFAH2, PTPN11, SQLE, EDN1, PINX1, POU5F2, CLSTN2, TAF9B, RCOR2, SSBP1, ACTL8, PPFIA2,
MBLAC2, TIMCC, ZNRF1, MBD2, TMPRSS12, MID2, ABCB8, SHTN1, MAGEA9B, CCNI2, RAB3IP, MOB3A, ZCCHC4, IRX3, TMEM205, ANKRD36, PSCA, GDPD5, FAR1, HLCS, REL-DT, COCH, FBXO6, CCDC144CP, TPTE2P3,
RAVER2, FBXW5, CFL1P1, DUSP12, SETDB2, TBPL1, ZSCAN23, MRPL39, VAMP1, NTAQ1, MIR3196, FAM171A1, FRY, CCR10, MTNR1B, TMBIM1, ZNF808, KCNN2, FLT3LG, RALGAPA1, ELAC1, MAN2A1, GLIPR1L2, SNAR-G1, TBX6,
SFR1, THAP2, LIX1, KCNK5, OTUD3, MIR4505, COL21A1, LINC00482, MAP4K5, MEGF10, OIP5, MIR3622B, SUGT1, ZNF600, RNF138P1, NDUFA8, POLG2, ZNF354B, CTNND2, ZNF331, SS18, TPTE2P6, BMF, EARS2, TTC39B,
PXN, DESI2, HELT, TK1, ABCA15P, EPC2, PTPN18, BIRC2, TGFBI, HIVEP2, RAB6A, VPS36, RPS4X, DLST, PKD2L2, GSE1, MILIP, TOMM7, ERI1, CAPN5, WFDC10A, ZNF280C, MOV10, COQ7, RPL39L,
EEF1AKMT2, SYN3, CTSH, PPP1R9A, IL6R, SPATA2L, GSTA2, TTYH1, KLHL5, PDZD9, SYTL2, ASTN1, NCOA5, FADS2, RIN1, DIP2B, COG8, ANTXRL, SOCS5, TPPP3, GLOD5, NPPC, MRPS16, NR2C1, RGS9,
SLC35F3, MARK3, FITM2, RRP1, CIT, GLIS3, PRSS35, VN1R2, TDRKH, DNASE1L2, RSPH3, FDXACB1, IFNL3, UBE3D, PKN2, GSTP1, FTSJ3, RAB8A, LHX8, PTPRM, ARSA, ATP6V0E2, FAM66C, ZNF843, PINK1,
POLR3G, GCM2, BNIP1, COBLL1, ASAP3, TAFA4, CISD3, BLOC1S2, OSBPL1A, NPY4R, POLDIP3, TRIM45, SNX18, TNFRSF10D, NRTN, RPS26, PNMT, GREB1L, HINT3, CHST9, CNPY1, SCAP, TPD52, MORC1, P4HTM,
ST6GAL1, PTX4, WWP1, HSFX1, SYN1, NR4A3, PRRC2C, TSPAN6, TSSK3, COXFA4L2, B3GALNT1, PLPP3, EPN2, THOC5, MIR330, TMEM116, GHR, MYO18A, PCNA, ARHGAP27, PAIP2B, ELP1, WDR24, RNF149, SPRYD4,
AP1M2, TMEM39B, TPBG, MRPS12, GUSBP1, MIR4423, RAD51D, RPS6, VTA1, RGL2, WDR18, ZNF140, FAM133B, KCNJ6, RBM45, CCDC74A, TCTN3, DHRS11, PDCL3, FBXO34, SMARCD1, SEPTIN9, GPER1, ISM1, CT45A6,
MLNR, ENTREP3, ZRANB2, AP3M2, DHX35, ARHGAP26, MPPED2, MAPK8IP3, KRTCAP3, MIDN, ZNF346, POLR2H, TGFA, SPSB4, BOLA3-DT, NELFA, GUSBP2, ASF1B, KLHDC2, DHRS4L1, TCF7L1, KITLG, CBLL1, ZNF34, BEX3,
VPS13D, SLC43A2, DHFR, BACE2, RGPD8, PRR7, GRIN2C, KIFBP, ZNF709, IL10RA, AMFR, MDC1, RAB37, HNRNPKP3, SAMD4B, NKIRAS1, ZNF491, GDE1, SEC31A, ZNF785, MARCHF2, PRNT, APPL2, PSMD9, SLC4A10,
MARVELD3, SLC33A2, CNTN4, GH2, NFATC2, ARIH1, UBE2L6, IRF9, OLIG3, NFASC, DHDH, LIN7B, TREX1, DTWD1, ANKS6, CCDC142, RAD52, MBNL3, FANCI, SNORA17A, RNF2, SLC30A4, TPST1, TCTN1, TGDS,
MELTF, ARSK, ZNF589, CREBBP, GPATCH2, CUL5, ZNF638, LAMC3, DDX18, PSMB4, MGAT5B, GJC3, HOOK2, FOXN2, PYDC1, MYL12B, PPP1R3C, NDUFA6, SOAT1, TGOLN2, TXLNG, ASAH1, PUS7L, DNMBP, TMC5,
IL1RAPL2, MYO3A, EHD3, SAA3P, MALT1, CBR4, TMEM179B, THAP11, CCNYL1, WDFY3, KIAA0232, TMEM213, NAA80, HRK, DCAF17, FDX1, TMEM221, PNRC1, ZNF821, COMMD6, SACK1H, SMPD2, RBM12, TMCO6, PTP4A1,
PNOC, PCDHA12, TSPEAR, SCGB1D2, STYK1, CPZ, GLOD4, NAE1, GCLM, PRICKLE2, GAMT, PALM2AKAP2, CDC50A, CCPG1, MYO9A, RFFL, NCBP2, TUBBP5, P3H4, SHISA6, C2CD4B, FAM171A2, CCNF, LIMK2, NME1-NME2,
CASP6, SFN, VWA2, SLC19A1, PLEKHA8P1, IFRD2, G3BP1, BOLL, SPINK1, DYNC2H1, LRRC36, PSMG4, RNF216, NDUFAB1, MZT2A, PREX2, CA13, HMSD, TPX2, PSMD6, NECAB2, MAP1LC3C, AHCTF1, PRPF6, EEA1,
IRAG1-AS1, PCDHGB1, EID1, SNRPB2, EIF2D, NADK2, CBLC, ZNF814, VPS4A, DDAH2, DCXR, CCDC163, NKIRAS2, SLC44A3, NFE2, XXYLT1, ACSL1, IKZF3, HNRNPUL1, EID2B, PYGO2, CPE, ARPC1A, ZNF815P, MARS1,
KLHDC9, IGF1, ATG16L1, FA2H, SEMA6A, DNAJC30, DOCK8, TMT1B, NHERF1, AGO1, SNORD121B, ANG, ELMOD2, WWC1, FAM53B, UCK2, EPHX4, U2AF1, ADCY5, NUDT4, CISH, TBC1D4, SGCZ, NOP2, CNKSR1,
THUMPD3, TRAPPC4, PMS1, RP9P, MMP10, MIR155HG, TEX22, RIT1, EXTL3, DNAJB8-AS1, INTS3, ITGA10, TMEM170A, CEP76, GAB1, TTC22, MAP3K10, GARRE1, BBS12, ANKRD20A11P, MDP1, SLC35G1, JADE1, CSTF3, MALL,
IFFO1, ALKBH4, RELT, TUBB4A, ZDHHC1, MAGEA8, WASHC5, IWS1, ALDH5A1, RBMXL2, AP1G2, PCDHGB6, HIF1AN, RBM39, GAA, KAT5, USP47, KLHL27, EHD2, HPCAL1, ALG5, MBTPS1, N4BP2, RBM15B, HP,
TMEFF2, AAAS, ZBTB34, BMP1, NMB, RBPJ, AQR, ZNF362, ABHD3, ELAVL4, UTP25, GMIP, EIF4EBP3, ZNF266, SULT1A4, RBM47, WDR19, HNRNPK, DENND1C, ATP8B5P, SYCP2L, NIP7, TXNRD1, GLIPR1L1, MRM3,
PTTG1, MIR1322, TDP1, ASB8, SNX19, POU6F1, TSC2, PIK3R2, CBL, GABRA5, FHIT, RFC2, TOM1, STX16-NPEPL1, GUK1, YTHDC2, RARS1, PPM1F, PRDX5, TTLL4, TEKT2, TDRD1, SEC13, HAPLN2, ANKRD10,
ABCE1, ZNF83, MIR1281, TCP10L, GINS4, TLR1, SCAF8, NPTXR, SLC20A1, MARCHF5, PAH, RPSA, CCDC124, GSTZ1, ASNSD1, ITGA9, METTL23, YME1L1, CACNG7, AGPS, ITGAV, PDK2, TST, CTDSPL2, PLCB4,
INTS7, HTR1E, TNFRSF10B, TIPE2, HTR2C, SLC6A17, AZI2, SNHG11, LCN10, GCH1, ZNF883, LINC00466, CUL4A, EEF2KMT, CCL23, EPM2AIP1, CCNT1, SVIL, SLC50A1, LHFPL6, ANXA5, KHK, GFRA4, TP53I11, THAP5,
TEX11, MTHFS, TNS3, RINT1, ANAPC7, MAP2, TUBE1, RPS3A, KYAT1, CD274, RP2, SLC37A1, GDF15, PIK3R5, CDC42SE1, NTHL1, MED23, CORO1C, C1S, EIF3F, ZNF205-AS1, NTS, PDE3B, BRMS1, JAG2,
MYCL, RPS19, SIK1, STEAP1, NEDD4, CD24, DHRS13, FAM50B, ARL6IP1, ANKRD19P, GATA2, PCDHB3, TAMM41, EIF1B-AS1, CLCN3, DHX34, NPY1R, UPK2, ZNF837, SLC25A18, DAGLA, ZNF701, UGDH, ZNF649, MEAF6,
HMOX2, FLVCR1-DT, STOML1, HEXIM2, DCAF8L1, MESTIT1, PCDHAC2, GOLGA8A, DHRS7, MAP3K20, ZNF568, CAD, CCDC69, SLC25A45, DYNLT2, SPO11, TMEM106A, TDRD5, AXIN1, FRA10AC1, ABCB7, CLDN12, HAPLN4, TAFA5, ZNF627,
SNAI1, SLC25A48, PCID2, DECR1, HPS5, UBXN4, ULK3, B3GALNT2, ELOVL3, OGG1, SLC6A15, TREML4, PTPRK, QSOX1, POLR2J4, USP15, ADAM32, TCAM1P, NDUFA5, CCDC110, FBXL17, SNRPE, HMGB3P1, MAP7D2, B3GLCT,
MARVELD2, PCDHB7, MRPS6, MTERF1, PIERCE2, ACBD6, NPM2, TNFRSF21, SKA3, GPR6, XKR5, AOX1, VWA1, FBXL9P, VPS13C, FADS1, VPS37A, RYR1, DOCK3, ANKRD13D, N4BP2L2, NYAP1, TRIAP1, SCARNA2, H2AX,
MRPL53, RPS17, COMTD1, NAA11, LIX1L, ADAMTS17, GPRIN1, TMOD3, BARX2, MGRN1, ANKRD54, DDX10, MIR1234, CCDC87, SCN9A, ELL3, KIF20B, TFAP4, ASAP2, KIF5A, TRAPPC5, EXOSC6, NEURL3, CCDC7, PIAS2,
PRR16, PRSS46P, CUEDC2, PPP1R15A, CARMIL2, VTN, SF1, NKTR, HGF, GRSF1, BCOR, MDFIC, H2AC25, DNAH7, YKT6, MORN4, TMEM18, ALG13, FBXO47, IGBP1, NDUFS7, SPTB, SEPTIN7P2, SRSF9, TP53BP2,
AAGAB, HS3ST3B1, CAV1, IL17D, FBXL7, MYBL1, PLEKHG2, IRS4, ADAMTSL3, ATAD2B, DNLZ, RASGRP1, CRACR2A, TSC22D3, RNF214, CHEK2, ABCA2, CEP57L1, LRRC20, SF3A2, GULP1, ACVR1C, LACTB2, FABP5, FXYD7,
TBC1D2B, ADCYAP1R1, DYNLT5, GGT7, MIR148A, DENND6B, DBIL5P, CDKN2A, ABHD5, PHKG1, SNORD12C, TRIM6, CRKL, ZBBX, MAPKAPK3, SORCS1, CIAO1, GPR137, IFT74, VPS8, KIF27, PLOD3, CCDC14, GNAS, INO80D,
DDX46, SPPL3, GBX1, TMEM68, ZNF114, SRXN1, ERP29, B4GALT7, ITPRID2, TOX4, PRPF38A, EIF4E2, CCDC83, DAPK3, GALNT4, MAP3K1, NFU1, SLC37A3, HYOU1, PCDHB14, ZNF197, CHMP5, SCO2, MCFD2, WT1-AS,
SHISA7, CARD8-AS1, SPON1, SERGEF, ALOX12P2, MIR520C, MMAA, GABPB2, ZNF697, FGFR1, AP1G1, ACCS, MLLT1, MIR22, RPL38, MIR130B, TAF7, SUGT1P3, PTP4A2, HOXA5, TMEM192, ZNF648, CLIP3, VSTM2L, CDS2,
BOD1L1, SOX13, ANTKMT, EXOSC3, DENND1B, PIN1, GALNT12, TM2D3, LPGAT1, CHAC2, MTCH2, PLEKHA5, HYCC2, PFDN5, IDH3G, SRP9, MIR658, TNFRSF10A, SLC75A1, SPEF2, MIR9-1, P2RX4, PMF1, AKR1B1, UNC5C,
TWSG1, ASMT, UBE2QL1, LMBR1L, PPP2CB, ANKRD31, HDAC6, CCNB1, IDH1, TMEM177, GLUD2, PDLIM1, TIGD4, HADHA, NTSR1, LYPD6B, STAG1, FIBCD1, CHMP6, TP53, DGAT1, KAT6B, ZNF702P, TBC1D21, BRF2,
SOCS1, FAM131A, MFSD11, YWHAG, EPRS1, RABGGTB, PDCD11, LINC00473, PTPRD, COL6A4P1, WIPF2, DAPK1, NEFL, CHD9, APP, AP4E1, CHST11, SLC13A5, C1R, RSBN1L, LIMA1, TLR2, BBS10, CRLF3, CXCL2,
PPM1J, ATP6V0D1, KCTD17, ANK3, ZEB1, PPIF, NCKIPSD, AEN, N4BP3, PPCS, PCDHGA12, RAF1, ZFAND5, ECI1, FAM8A1, KIF9-AS1, MAP6D1, SCAF11, CDH11, ABCC5, BIRC3, PRSS41, HSDL1, ZNF221, NOP16,
KDM1B, PLCXD2, SLC48A1, H4C12, ALG3, CACNA1C, GTF2F2, PLCXD1, ADSL, PLPP6, LCN8, KLHL35, ANKRD18A, MESP2, PRKAB2, RNF43, GCHFR, EMP2, CYP1B1, ZC4H2, VPS37D, PAGE4, DHX8, GRAMD1C, ZNF607,
EXOG, ESR1, CT62, TMEM201, ACKR3, CNNM4, GPR176, THUMPD1, RNLS, PARP3, KCTD14, PCDHA10, ARHGAP29, PSMD8, LCAT, KCNH7, OLFML3, PKIG, GALNT11, TTTY2B, NEK4, GSPT2, MBOAT4, RBFA, ITPK1,
PRPF18, FBXO42, H1-1, NEFM, MIS18BP1, EPN3, IGSF9, ORAI1, GNB1L, SYNGR1, FUCA2, SVIP, CCDC90B, RFXAP, NHS, CCDC144A, ABCB10, ARG2, GGACT, CYP4V2, BMP2K, CDCA8, NOXO1, MIR718, ARSJ,
TPD52L1, RMDN1, IRAK2, ABLIM2, MAML2, ODAD3, RNF216P1, SRSF4, RPL36, TOR2A, ZDHHC8BP, EI24, CLOCK, ZNF548, PSMD11, SPIN1, ALOXE3, GATA6, ZNF576, DAB1, RDX, NCEH1, TNIP2, TARM1, SLC30A9,
PCDHGB2, MIR4323, REEP5, ENTPD3, CLGN, ZNF75D, GRM1, HM13, CEBPA, MED25, NXPE3, DPAGT1, MRPL58, NDST3, PEX7, GPAT4, RHOC, PIGH, LRIG3, TRIB1, ROBO3, CCDC144BP, DKK1, CCSER2, ANKK1,
TSPAN12, MLH1, SPR, ASS1, ZNF219, TRPV2, RGPD5, SPAG17, YTHDC1, TUBB4B, NUP43, DEPDC1, TOMM20, PRKAA1, TM6SF2, SLC5A10, KDM4A, RPS25, SPAST, MSL3, SEPTIN2, CRABP2, SP4, UBA6-DT, PRKAG1,
PPIB, ELOVL7, MIR188, AIG1, RNF220, TMEM120A, MGA, NETO2, GNAS-AS1, DVL1, FAM47E-STBD1, TNS2, CDC25B, NOTUM, TAFA2, CBS, HEG1, TDP2, SNORD111B, VDR, IZUMO2, BYSL, AANAT, SACK1D, PCDHGA10,
PDSS2, PATZ1, ITM2B, APBA3, DDX51, CCDC77, CREG2, SARAF, ATP8A1, NKX2-1, CPT1B, PGBD2, IFT46, BAK1, TENT5D, GUSBP5, QRICH1, RBM15, RRBP1, SORL1, NFKB2, DENND4B, NRIP3, HACD1, NANOS1,
CNNM3, NBN, CATSPERG, RAI14, NR2E1, UNC79, KCNV1, PLEKHD1, SRSF3, SYPL1, ZNF79, PARD6A, PCDHB5, SH3GL2, FFAR3, NPC1, NDUFB7, SEC14L1, HABP4, TRIM52, HEYL, FAM225A, ACOT1, C1QBP, COX16,
PNO1, DYNC1I1, RET, POLR2D, OCRL, RIOK1, HECTD1, MZT2B, HACD2, NAPB, ANKRD20A3P, GNPTAB, RSF1, PMF1-BGLAP, SEMA5B, NABP2, PCDHB2, LZTR1, BRD3OS, GOLT1A, BCAT2, MIR3654, PRSS38, EPHA1, DPH6,
DLGAP1-AS1, NHSL2, TMEM255B, ITGB4, CARM1, SPOCK3, TSLIG3C, PSIP1, TBC1D9B, RUFY4, ATP6V0B, MED17, SAAL1, PCDHGB4, CXADR, KIF1B, NHLRC1, SLC52A1, STYX, PARL, NKAP, NMT2, FYN, FLNA, ADRM1,
UQCRC1, DPH1, GADL1, SLAIN2, YDJC, RBM17, NUCB1, EPHB3, TTYH2, ATL1, PIH1D2, MOXD1, CNIH1, PTPN13, GTSE1, MICALL1, DBNDD1, COPS8, RNF152, HSPH1, EEF2K, AMIGO3, TAF12, EIF3C, COPZ1,
TMOD1, ITGA8, CPNE2, HACL1, SAE1, ASF1A, MIXL1, SYS1, OGFRL1, MIR1238, NDUFV1, SLC6A2, MYLIP, SMPDL3B, TRMT2A, ZNF761, SLC24A3, TMEM215, KLHL3, PELI2, H2BC9, ZNF692, NUDT4B, TBCA, TFB2M,
CRISPLD1, MECR, C1QL4, TNR, ARF4, CDK5RAP3, TMBIM4, UTP3, PXYLP1, BEND3, GAS2, SULT1A3, MNT, JKAMP, ANGPT2, MIR143, SMCP, GTPBP4, FAM66D, MAFG, IDH2, EXD1, ANKRD46, GPR37L1, PPIL4,
CDK17, NEMF, DNAJC25-GNG10, APOL4, WDR38, EOMES, ARL8B, MIR541, KAT2B, SRRT, ITGA1, CENPS-CORT, LRRC71, EHD1, MRTFA, PCGF5, GTPBP10, HPS3, VPS18, HSPA2, PACSIN3, PRKAB1, COIL, GP2, GRK4,
MMP15, RBM48, NFKBIL1, ZC3H12C, POLR2C, MRPL42, PDS5A, RPL11, GPRC5B, ZNF75A, GNA14, YARS2, RHBDD2, ZNF664, ZFP36L1, ASPHD2, POLR2J3, ENOSF1, ANXA7, NUDT14, GYG1, WDR82, HYKK, FAM43A, GCLC,
TNFAIP3, ADAMTS7, THRB, MOB3B, NSUN5P2, PNMA5, MIF4GD, HACL2, SULT1C2, CRABP1, SERTAD2, GOLM1, API5, GALNT16, CREM, IQGAP2, CTR9, ACSL6, MINDY2, RPS15, ARV1, FGFR4, HBEGF, EFHD1, CABP1,
SELENOM, ZNF554, KY, ANKRD20A4P, BPIFB1, PAK1, SNRNP40, ZNF592, CYB561, SEC62, KCNT1, NBEA, LMBR1, TTC31, SAMM50, SLC7A6, IFIH1, ERCC3, TMEM208, RALGAPB, MARCHF7, RAB11A, MEST, RHOT2, DERA,
SILC1, RYR3, HOXD10, TLR10, ELAPOR2, ZNF10, PPM1N, SLCO4C1, RCOR3, LGR6, KCNIP4, TTC9B, GLDN, CORO2B, MAPT, RNF224, NAA16, ZNF74, CCNL2, INTS1, PDCL2, GEM, SNORD124, BTBD17, LSS,
POU2F1, CDCA7L, PCDHB6, SCAI, NUS1, BANK1, ZNF765, SLC9A5, TADA1, NT5C, SF3A3, COQ10B, ZNF526, TMEM106C, SYS1-DBNDD2, SLC25A4, TCL1A, CIAO3, MRPL13, RPL10A, YWHAH, ST8SIA6, MUCL1, PTGR2, DFFB,
MIR31HG, DPP6, CASKIN2, SYT7, ZSCAN20, SDHAP3, TRIOBP, TMED1, LRRC15, PCDHA4, SNX10, FAF2, SLC61A1, EPHA5, ORC1, MAP3K5, FAM149B1, CTCF, SYNE2, LTF, MTFR1, LTBP2, THBS1, AAMP, AHCYL1,
KIAA1191, CEP135, DPYSL2, ZNF417, CFAP58, BCL2L1, CAMK4, EXD3, CDC123, BEND6, RPL22L1, COPS2, MIR202, SV2B, FXN, TLCD4-RWDD3, ZNHIT2, TMED8, KMT5B, MIR3197, DCLK1, CLNS1A, PCDHB8, YTHDF2, PTPRE,
UBE4B, PABPC4, LRWD1, SPIN4, OSBPL10, HMGXB3, PPM1H, ANKRD52, POLR2J, C1QL2, GRM8, SERPINE2, CKAP2, KCNIP2, RAB26, PON3, DRC1, MIR100HG, RRS1, CDIPT, AKAP8L, PDE5A, SNAI3-AS1, OTUD7B, APBB1IP,
ZDHHC16, SLC25A51, SNORD36C, ACTR6, ARMCX5-GPRASP2, EGR2, QRFPR, ADCK5, FEM1A, CBLN1, TMEM128, KPTN, DUSP11, PODNL1, GPR156, PPRC1, SCO1, CLIP1, PPME1, SH3RF1, HAND1, ANKRD20A2P, METTL5, NUP210L, MAX,
ADAMTS1, P4HA1, MEGF8, JADE2, GAL3ST4, MIRLET7I, APBB2, OXR1, RPL36A, MIR3188, FAM161B, GALNT14, SHB, TRPC2, MIR3936HG, FASN, PHKB, TTC13, ARAP2, NIPAL1, PRORSD1P, UFL1, CDKN2D, MNS1, BMP6,
TMED3, ATP8B4, LPIN3, COMMD8, RPS14, LSM11, RIF1, DDX25, MCM10, HERC6, NCOA3, C1QL1, PDGFD, GAPVD1, PCGF6, IFT22, UBXN8, LRRC32, PRMT3, LITAF, LMCD1, SPART-AS1, EDAR, SPC25, LRP5,
GATAD2B, SLC9B1, RPLP0, HDAC5, FBXO46, MCM3AP-AS1, FAM3C, CATSPERD, CA5B, ADGRG6, SRSF10, SNRPD1, B4GALNT1, FBXL21P, DPP8, FTCDNL1, NDUFB11, CPSF1, ERMN, RAI1, RNF39, MACF1, TBC1D10B, ATP5ME, NKD2,
RPL27, FLVCR1, CTSC, SRM, SSNA1, LAMB2, DAB2, GFOD1, MIR3189, SGSM3, GOLPH3, OAT, MIR3663, KCNS1, FGF18, DYNC1LI2, HOXA10, PXDNL, STAM2, CBLN2, IGDCC4, NOM1, SNAR-I, ARL2, CDK14,
SLC26A6, MYC, MRPL38, MNMIP1, MATK, PLBD2, PRSS30P, SRSF8, XYLB, PLXNB3, EPB41L4A-AS1, EIF1B, DGAT2, OXTR, SFRP4, SLC5A3, PPP1R37, CEP70, EGFEM1P, TMEM150C, ACBD5, HPD, SAP25, POLR1F, CAMTA2,
UCMA, MIR762, CRBN, DBNDD2, DNAJB9, TUBGCP5, CREB3L2, ATP6V1G2, CNNM1, UBA6, MIR323B, SH3GLB1, LRAT, LPCAT4, CAPN1, NIBAN2, QRFP, RWDD1, RBBP5, AADAT, SNX13, TRAM1, SLC37A4, TLCD1, DYDC2,
WRNIP1, POLE3, RAB38, DCTPP1, HOMER1, NCOR1, ZNF746, PSMA3-AS1, CELF1, POC1B, TPGS2, ITGB3, KCNH1, SLC25A44, GSS, CNOT7, EMC4, CCZ1B, ZNF341, CCDC92, EID2, CRYGN, ADAMTSL5, CD200, SEPHS2,
HAUS7, TMC7, KCTD6, FRMPD4, GRPR, SREK1IP1, GHITM, LYRM2, NUDT16L1, ZNF805, GUSBP4, PAIP1, ATMIN, RGS6, WIF1, PLPPR5, RIGI, SCRIB, MIR23B, SNX17, DOCK9, TOM1L1, RCAN2, SLC25A5-AS1, LMO1,
MICAL3, DTL, ATP9B, NEXMIF, CSRNP3, GARIN2, GPKOW, TUBG1, RPL10L, ALKBH5, GUCY2EP, ABR, PKP1, IBA57, LIN54, HDAC2, SLC16A9, CCND1, CAB39L, BAG1, METTL2A, ULBP3, FRS3, ATOX1, ENPP4,
CCDC59, DPH7, ALAD, ARFGAP2, CETN3, GRIN3B, MIR4697, CDK3, CLINT1, CASP7, ALPL, RHBG, CASTOR3P, NOP14, EIF4B, ALG10, APCDD1, SYP, PDAP1, RIDA, SIK2, SLC35F4, ZNF555, PCDHA13, XRN2,
MOAP1, CT45A1, SNHG12, RANGRF, HIPK3, ZBTB8B, IGF2-AS, KIAA1328, KRI1, RAD1, ALCAM, NUF2, FRMD6-AS1, RBM19, SCPEP1, FNDC5, PARM1, DNM1L, SLC34A2, PRR5, MBTPS2, OS9, FOXN4, AKAP5, OMA1,
PDLIM2, NOL9, PLEKHA6, SYNJ2, TAF13, BLOC1S4, PRKACG, PCP4, PARD3, RNF150, CLYBL, DUSP1, MFSD6L, DNAH10, RAB12, NMUR1, UTP6, SULF2, ATXN7L1, DDX52, DNMT3B, CCDC57, ARF6, PRSS12, PAG1,
ABHD1, HBQ1, SLC17A9, SLC9A1, C1QTNF1, TGFB1, UBR2, TMEM50B, ADCYAP1, SDF2L1, ATP10D, TJP2, DIRC3, MCM3, CCR1, PRDM1, THAP3, FGF9, SNORD12B, ZC3H13, FSIP2, ZC3H10, HOXB5, ZNF148, MIR3185,
SPOCK1, TBL1X, KCNJ11, ZFAND4, RFK, DUSP13B, GDF6, PLSCR3, BRWD3, BRAF, ZNF565, SGCE, AFF1, HSD3B7, DPY19L1, SFRP5, MYL6, LRFN2, ODAD1, WFDC2, JMY, CYP46A1, GH1, CHST7, FUCA1,
AHI1, PEAR1, PKP4, SPOCD1, MAT2B, MARK2P9, PF4V1, MTIF2, BICRA, KIFAP3, ZNF582, SCN8A, MIMS1, TRIB2, AHCY, B3GAT3, PSPN, PSTK, PIK3IP1, PRKN, PCDHB17P, GNG3, DNAH12, DMAC2L, THAP6,
TINF2, SEC24B, ARRB2, MYOM3, B3GNT7, GLRA3, PRSS48, AKAP17A, TLCD5, STARD10, SPATA20, PCDHGA2, SBK2, CENATAC, MCIDAS, ZNF707, MLF2, BOD1L2, FAM86C2P, ALDH7A1, RPRM, PCCB, LRRC8C-DT, CERS5, WDR70,
SMARCA2, MANSC1, WDR41, PLAGL2, FAM199X, ZP2, CAMK2D, SLC35A2, DCTN1, LRP2, GPCPD1, TRPC4AP, MIR184, IL11RA, SLC38A4, ANKRD20A5P, TLL2, FAM66A, GALK2, SKIL, CTPS1, CREB5, HTR7, STX3, PCDHGA4,
PRSS50, ACOT13, ZC3H7B, CD151, SLC27A2, ERLIN2, ABITRAM, IZUMO4, CLDN3, PFDN4, WASH2P, CTNNA2, TRERF1, RSRC1, ISG20, CLPB, SNX7, IVNS1ABP, NSUN7, SOS1, PPOX, IFT70B, IDUA, RAB11FIP2, EIF3G,
RPL32, RASAL1, MAT1A, STAU2, CETN4P, MIR138-1, CCL8, POLM, NBL1, SELENOT, LRRTM4, TRO, ADRA1B, LAMA2, GMPS, PHF7, GFM1, SLC7A6OS, DGCR5, APOO, COQ10A, BCAS4, ERCC6L2-AS1, ROPN1B, NPHP1,
MYH7B, NBPF10, CLDN6, ARHGAP20, RPP14, ST3GAL5, VSTM4, LY6K, ANKRD44, ENDOG, STK17A, NEK5, RCC2, AMIGO2, CCT6B, ZNF830, VIM, JAK2, MINDY1, PNKD, TIGD7, CD38, DDX6, PTF1A, CELF5,
PKHD1L1, TSEN54, POPDC1, ITGA3, PPP1R14A, PPAT, SPRY4, UNC5CL, TANGO6, STN1, CHD1L, SATL1, MT1DP, MIR4732, SETD1A, ADORA2B, H4C4, BRD7, ELL, CCAR2, IL12A, RPL18A, KRIT1, PIGO, TINCR,
EPDR1, CHRDL1, SLC2A11, EME2, CNEP1R1, SNAPC5, LETMD1, SLC31A2, CSK, ABCA17P, SLC14A2, CHD5, THOC2, RBBP6, DDX47, MED4, ZDHHC18, POP5, DCLRE1B, RASGRP4, SCX, METAP1, GPSM2, MTMR9, IER2,
TAF1C, ZBED11, EPHA6, MFSD2B, PLA2G12A, RUSC2, EIF5B, EPHB4, AARSD1, HOMER3, NOL11, KLHL32, H6PD, PRSS21, ITGA4, SLC19A2, PCDH8, ROM1, KCTD8, ZNF781, RNF141, SCNN1G, BACH2, EEF1A2, ADM,
MIR34B, YJU2, NUP62, ACAT1, SLC35D3, NDUFB10, PCGF1, HINT2, TGS1, MIR130A, SYT10, XPR1, SCN1A, RSPO2, AGBL3, STK32A, APBA1, PCDHB12, UQCRQ, QDPR, GTF2H2C, ABCD2, PSMB5, SRRM3, PPARD,
HACE1, TMEM184A, PTBP3, SOCS2, KIAA1217, MRPS31, ZFYVE9, MIR152, SLTM, BCRP2, OAF, EAPP, POLE2, JMJD6, CFAP184, USP42, MAP3K6, CRYBB2P1, DDX11L2, CACNB3, DAPK2, HMGCR, RPL36A-HNRNPH2, SLC22A17, METTL9,
ARHGEF2, SEMA3C, FAM171B, CPNE1, HCG11, EEIG2, TMEM51, RPL32P3, P2RY2, VESTAR, FBLN1, MYOF, PARP16, ATXN3, ZNF282, GSR, ANKRD6, PRTFDC1, POLH, P3H2, ARL2-SNX15, LARP7, PTPRU, SLC35F1, VPS50,
CASP3, CYRIB, PHTF2, TSFM, PLVAP, MAPK8IP1, AK5, ELMOD1, LRRFIP2, RGS22, TIPARP, ZNF674, LSM4, AKAP1, APOL1, DNAJC11, ANKRD18DP, DLG3, SARS2, KCNC1, DEPDC1B, KDELR3, DDX20, PARP1, FGF14-IT1,
TBPL2, ZNF624, GPBP1, ANKRD2, ACBD7, FOXN3, MOB1B, FNDC1, SYBU, SNAPIN, ZNF280A, PJVK, SLC25A22, NRARP, SH3GLB2, RNF123, SH3KBP1, SGPL1, CGRRF1, BDH2, ARPC3, SLC35B2, SLC17A8, GNAI1, LRRTM3,
MACC1, CERCAM, PALM3, HPCA, TARS3, POLR3A, MYO1D, TMEM145, SLC36A1, HECTD2, IFT38, BAZ1B, RUFY2, CIBAR1-DT, HEBP2, DNAH11, NOB1, MRPS33, WNT9B, AHI1-DT, MYSM1, CDK8, PRPF40B, MRPL23, UQCRH,
LGI4, WIPF3, PRKAA2, OSBPL6, ESRP2, ELMO1, USP25, TRIP4, MYO15B, STARD7, TDRD12, TNFRSF11A, EMC9, STX11, BATF2, GPR101, EYA4, PSME2, NRXN2, DNAJC7, CEP85, PGAM1, CASK, CSPP1, ZNF502,
ADCY1, GLB1L3, RUNX1T1, APBA2, SUMF2, KHDC4, TWF1, SLC60A2, RHCG, RASGRF2, GJA3, HECW2, TEF, FZD8, L2HGDH, RPAP3, CLUL1, TMEM219, CNTN5, WDR4, FAM120A, PCBD2, CCSER1, PTK2, ZNF256,
MYH10, GLTP, MORF4L2, ANXA2P2, FZD4, SRPRB, NIPSNAP2, FBXO43, ZCCHC9, GYG2, BORCS5, TEX261, SPRYD7, CHCHD5, KCNA4, POLR3E, CLTB, SNORA47, PCDHB13, NOL7, ADAM30, TMEM107, TMEM272, MED12L, C1RL,
GSTM1, TIMP2, ANKRD39, NMU, SCRN2, SLC66A3, CHRNB1, FASTKD5, LY75-CD302, LY75, OR2L13, TUFM, LINC00475, ZC3H7A, RRAGA, STX1B, TAF1B, MAGEB6, CT45A5, MIR145, LACC1, FUBP1, NFE2L3, PELI1, PMPCB,
DRC2, ORC2, ZDHHC9, PDE4A, USPL1, TSNAXIP1, PLK1, TDRD7, MAPKBP1, HNRNPU, B4GALT6, TM7SF3, CLCF1, SRF, H2AZ2, FOXM1, APBB1, ATG7, LMBRD1, FLRT3, RUNDC1, NCKAP1L, FAM53A, CNGA4, ACOT12,
MYCBP, GAB2, STEAP2, PRUNE2, UBE2Z, ACOT11, RAX, DTD1, NGB, PREP, PCDHGA6, EPB41L4B, CALCRL, BNC2, PAK6, TOMM20L, KRT7, ZNF783, BRAT1, CEBPZ, TICAM2, CYB561D1, MET, CPNE4, PSMC5,
SAMD10, FMNL3, CCDC149, SLC35A3, RUBCN, BLID, FGF20, LOH12CR2, SLC6A6, PCDHGA11, FCHO2, SLC39A8, ZNF829, RAPH1, ZNF3, CD82, TRAM2, POMT2, ERCC6, HAAO, GMPR, DHRS4, MRPL34, SPG11, MTHFD1L,
NLRX1, HINT1, MIR4500HG, MCF2L-AS1, AVP, RPIA, DIRAS2, PAQR9, GPBAR1, MELTF-AS1, TTC5, PRAME, HMGCLL1, TRIM13, MAN2B2, RHOT1, RTN3, SLC35B1, PHAX, MRPL41, UGT3A2, CHST14, PABPC1L2A, ENDOD1, TAF6,
TTC33, KIF22, PRAF2, UBQLN4, CES3, MATN2, CAMLG, TFIP11, RAB14, ARHGAP11A, ICE2, SNAI2, SOX14, CGB2, WFDC12, NFS1, IPO13, RP9, POLR3B, ABHD6, ZNF747, NGFR, ADAMTS20, TMEM185B, GXYLT2,
RPL26L1, TMEM223, PRCD, L1CAM, TIRAP, SYNDIG1L, B4GALT3, GNL3, NOXA1, PIGC, MNAT1, UBOX5, UBAC1, LZIC, SOCS4, NOP10, ZNF786, NHSL3, DAZAP2, SOWAHD, HDLBP, KLHDC7A, ASB6, DUSP23, LPAR2,
JRK, TPH2, MAPK14, CCS, HDGFL1, LRRC75A, NAPA, CREB1, MAGEA9, GPR162, FLOT2, MXRA5, MIR2277, ZNF18, PBLD, AGFG1, BLM, TNFRSF6B, PRELP, SYT14, CX3CL1, CYP2U1, GUCY1B2, UBASH3B, SDC1,
INPP5F, CIB2, KLRG2, ABCC10, NUFIP1, FAM131C, HIC1, GPHA2, KCNQ5, PHLDA1, CCDC107, RRP1B, RPL3, NUDT17, KRTCAP2, U2AF2, FBXO4, STK10, ERMP1, UBL7, DEF8, ZNF260, ABHD8, PKN3, GGNBP1,
LMTK2, IPO9, SUDS3, MIR3665, MRPL12, ZNF804B, ZNF165, TEN1-CDK3, STIP1, TLR5, F5, MTMR8, CHDH, CWH43, ABCD4, GPR160, MED14, VPS25, SYT9, PAXBP1, ULK2, GPR3, CHCHD1, RBM7, ASAH2B,
MREG, ANGPTL2, KMT2E, INSM2, FARP1, SYNRG, TRAF1, KCTD18, TRAF6, FAM201A, RASGEF1C, SPC24, UBE2Q2P1, PLCB3, CDC73, CHGB, NUMB, JUP, MIR4664, USP2, STX16, MARCHF3, TTC39A, BAMBI, PLCB2,
PCBP2, C2CD4A, MRPS34, GNPDA2, NHEJ1, SORCS2, PLK2, FANCA, U2SURP, FAF1, ZNF860, SLC29A3, LANCL1, EPB41L2, IFI35, CDC37L1, OSBPL7, FIBP, CREB3L4, GTF2H2C_2, NIPAL3, FUZ, SUFU, PRR23B, IRAK4,
HMGN3, PTPN4, CDH8, POP1, SLC9A7, TIPARP-AS1, MRPL48, DOC2B, HERC5, MIR3143, ZSCAN12, STARD3, USP43, RABAC1, CYP51A1, MRGPRF, ZNF593, PCDHGA9, HEATR6, DZIP1L, DNAAF1, B3GALT4, RDH10, HMX2, CLDN11,
NRF1, PKNOX2, PRDX2, CCDC63, ZC3H12D, PPP6C, TGM2, LRIF1, RPL26, CD80, PRKCQ, TEC, TTC7B, TEN1, PCSK5, VRK2, NPTX2, PIPOX, TTLL1, MIR3615, PSMB7, PCDH15, MIR1247, MAGIX, MAT2A,
PRDM4, NSMAF, COG2, PAIP2, ZNF268, HCN1, EXT1, CAMK2G, DTX4, HIBCH, GSTA4, SLC11A2, KIZ, MTMR6, STAG2, USP51, MIR1260B, ZNF833P, ATP12A, HSBP1L1, GRK2, PRKCSH, ZNF691, POFUT1, CNST,
ARHGEF16, PCDHA8, RERG, WSCD2, GALT, DLGAP1, CSNK2A2, ZBTB11, NME1, IFI27L2, ABO, CCZ1, BAIAP2L1, ASTL, SYCE3, WNK1, FRMD3, AQP3, SCN3A, CITED4, INSYN2B, RPUSD1, PRMT7, PAN2, PCDHAC1,
IER3, CSTF2, MMP17, MVB12B, PAX5, MRPS2, TLR6, FUT9, ANKIB1, TMEM35B, ARSG, TMEM150A, BPTF, SLC25A6, LHFPL7, HMOX1, CCDC88A, NCKAP1, TMEM42, SPINK2, MYO5B, BECN1, TMCO1, UNC5B, PDRG1,
NRG2, TMEM164, ABLIM3, ATP7A, CCDC13, RETREG3, MIR4488, MLLT11, TYSND1, DOCK6, MND1, DBT, PTPN9, FGF8, HOTAIRM1, PLCD3, PPP1CA, HS3ST1, G6PC3, TUBB2A, HSDL2, GALNT18, MTMR9LP, CD300A, SH3BGRL3,
MIR3622A, MYBPC1, MAGED1, NSG2, DISP3, PSMC4, FGD6, RAB32, OCIAD2, RFPL2, TOMM6, TRAPPC11, ALDH6A1, SPP1, CCBE1, SLC25A19, STRA6, TCP11L1, COL8A2, ATP6V0A4, RAB24, SPECC1, ZBTB45, MIR4787, ERC2,
REPS1, H2AC8, ANO6, GNMT, TRIM17, C8G, NCOA4, DCAF16, MTNR1A, TSPAN4, MFAP3L, RAPGEFL1, ZFP64, KDM3B, GOLPH3L, PYROXD1, ZNRD2, NKX2-5, ABI1, F2R, USP14, RRP9, ACKR5, NUDT3, MFGE8,
TMOD4, METTL2B, DUSP18, RIMS1, NDST2, ITGA6, F10, DRG2, RAB19, UBE2G1, NDUFB3, NTRK2, EDN2, CILK1, TTC21B, PSMD5, AFMID, ONECUT1, R3HCC1, MAP3K15, NAA20, CCDC6, KLHDC8B, BCAR3, ANKRD45,
PTPRG, ZFP41, TAB1, NAAA, CAB39, IDE, EIF4A3, ZCCHC14, HCG25, OGDHL, SLC35B4, GOSR1, DEF6, MS4A15, RASEF, MARCHF1, TRAPPC10, ADSS1, NIPAL2, ZNF212, PCDHB9, SLC4A8, ZBTB39, LINC02389, REXO1,
INTS9, HEXB, ZDHHC6, SIRT5, LRRC8A, TIMM22, ZNF611, CSRP2, MAPK9, MAN2C1, DET1, DMAC2, FNTB, ULBP1, CLDN1, HS1BP3, NFKBIA, ANAPC2, REXO2, CPAP, SLC25A15, BRPF3, TUT1, ABCC8, ENTREP1,
PCDHB10, ZNHIT1, NOAZFP, PHLPP1, MKNK1, LRRC59, MIEN1, SLCO6A1, MIR197, MATN4, CUX1, XTBD1, MIR3942, EYA1, PCGEM1, MDN1, FRMD4B, RNF144A, PCM1, FAM162A, UBE2E3, SLC35G2, GEMIN7, TBC1D25, ATG16L2,
HSD17B6, SNORD115-47, RFT1, CATSPERT, NUDT6, WWC2, SCARA5, SIKE1, TMX4, ERGIC3, GTF2IRD2B, SLC37A2, SNHG7, CRTAC1, RGS5, CTAGE1, SPTLC3, DMRT3, EIF3D, MTARC1, PCDHA2, LINC01816, BTC, RNF6, N4BP1,
KISS1R, TWF2, FAM156A, LPAR3, FAM204A, ZNF771, COG6, SAT1, GRIA4, PLEKHM3, RPL5, SYAP1, HPDL, BLTP3A, SYNM, RGMB, CITED2, BPGM, FAM151B, LUC7L2, MIR449C, NDRG3, FOXA3, ATN1, ALKBH2,
FCHSD2, GATAD1, KIAA0040, MINAR1, PPIH, CTSL, STX2, NLE1, KCNH4, ADGRG3, H2AC2P, LAMC1, BICDL3P, DPYSL3, EML1, ELMO2, MKNK2, SRD5A3, TOMM22, ANO3, MRPL11, GATC, CEBPB, NAGS, TALDO1,
LRIG2, CLUHP3, ZDHHC5, VTI1A, HOXC10, PPP4R3B, ABHD10, GRP, ABCB9, CD8A, PCSK7, PITPNC1, KIF15, MIR3939, UCHL3, CPS1-IT1, ARHGDIA, GTF2F1
